Gene-disease associations from all sources, text mining included, DisGeNET
Organism: Homo sapiens
Each line gives the genes, then the name.

OAT -> Chorioretinal hyperpigmentation
SLC25A15 -> Chorioretinal hypopigmentation
TEAD1 -> Choroid Diseases
RANBP2 -> Choroid Hemorrhage
CTSC, GNAS -> Choroid plexus calcification
GUCY2D -> Choroidal Dystrophy, Central Areolar 1
APOA1, CCT, RBP4 -> Choroidal detachment
CHM -> Choroidal dystrophy
IRF1 -> Choroidal effusion
PDE5A -> Choroidal ischemia
GUCY2D -> Choroidal sclerosis
CFH, ARMS2, IL6, PGF, VEGFA -> Choroidal vascular hyperpermeability
PLXNA2, VEGFA -> Choroiditis
KRT7 -> Chromophobe tumor
BUB1B, TRIP13, CEP57 -> Chromosomal mosaicism due to mitotic instability
CDKN2A, ABCB1 -> Chromosomal translocation
GATA3, CELF2, SYVN1, DERL3 -> Chromosome 10, monosomy 10p
BMPR1A -> Chromosome 10q23 Deletion Syndrome
DHODH, OCRL -> Chromosome 11p deletion syndrome
VWF -> Chromosome 12 ring
MS4A1, KIT, KRT20 -> Chromosome 12, trisomy 12q
RB1 -> Chromosome 13q14 deletion syndrome
UROD -> Chromosome 15, trisomy mosaicism
MESP1, ADAMTSL3, MESP2 -> Chromosome 15q, tetrasomy
CHRNA7, KLF13, OTUD7A -> Chromosome 15q13.3 Microdeletion Syndrome
MCTP2 -> Chromosome 15q26-Qter Deletion Syndrome
CREBBP -> Chromosome 16p13.3 Deletion Syndrome
TP53, KANSL1 -> Chromosome 17 deletion
PMP22 -> Chromosome 17, trisomy 17p
TP53, KANSL1 -> Chromosome 17p Deletion Syndrome
PAFAH1B1, YWHAE -> Chromosome 17p13.3 Duplication Syndrome
KANSL1, HTC2, OTX2, USH2A -> Chromosome 17q21.31 Deletion Syndrome
HTC2 -> Chromosome 18, tetrasomy 18p
MBP, GH1, SERPINB3, SERPINB4, TET18P -> Chromosome 18, trisomy 18q
GH1, SMCHD1, DYT15 -> Chromosome 18p deletion syndrome
MBP, GH1, SERPINB3, SERPINB4 -> Chromosome 18q syndrome
GJA5, GJA8 -> Chromosome 1q21.1 Deletion Syndrome, 1.35-Mb
TBR1 -> Chromosome 2, monosomy 2q24
ALK, SHH, PREB -> Chromosome 2, trisomy 2p
CD38, HTC2 -> Chromosome 2, trisomy 2q
